# Positive Epigenetic Regulation Of rRNA Expression

Organism: Homo sapiens
Source: Enrichr library Reactome Pathways 2024
Set type: genes taking part in a curated pathway
Resource: https://reactome.org/download-data

Genes (75):
45S PRE-RRNA GENE, ACTB, BAZ1B, CBX3, CHD3, CHD4, DDX21, DEK, EHMT2, EP300, ERCC6, GATAD2A, GATAD2B, GSK3B, H2AB1, H2AC14, H2AC18, H2AC20, H2AC4, H2AC6, H2AC7, H2AJ, H2AX, H2AZ2, H2BC1,
H2BC11, H2BC12, H2BC12L, H2BC13, H2BC14, H2BC15, H2BC17, H2BC21, H2BC26, H2BC3, H2BC4, H2BC5, H2BC9, H3-3A, H3C15, H3C8, H4C1, HDAC1, HDAC2, KAT2A, KAT2B, MBD3, MTA1, MTA2, MTA3,
MYBBP1A, MYO1C, POLR1A, POLR1B, POLR1C, POLR1D, POLR1E, POLR1F, POLR1G, POLR1H, POLR2E, POLR2F, POLR2H, POLR2K, POLR2L, RBBP4, RBBP7, SF3B1, SMARCA5, TAF1A, TAF1B, TAF1C, TAF1D, TBP, TTF1
